Disease: papilloma
Species: Rattus norvegicus
Database: Rat Genome Database disease ontology annotations
Description: A cell type benign neoplam that is composed of epithelial tissue on papillae of vascularized connective tissue.
Identifier: DOID:2615
Synonyms: papillomas; papillomatoses; papillomatosis
Parent terms: is a cell type benign neoplasm; is a squamous cell neoplasm
Child terms with annotated genes: recurrent respiratory papillomatosis (8); focal nonepidermolytic palmoplantar keratoderma (2); squamous cell papilloma (2); choroid plexus papilloma (1); skin papilloma (41); inverted papilloma (4); Ichthyosis Hystrix Gravior (1); Laryngeal Papillomatosis (3)
Evidence codes: IEP expression pattern; ISO sequence orthology

Genes annotated directly (18):
- Tgfb1 (transforming growth factor, beta 1): ISO from CTD PMID:20172950 | disease progression, ISO PMID:7954410
- Egfr (epidermal growth factor receptor): ISO from CTD PMID:8603490 | susceptibility, ISO PMID:10943841
- Ptgs2 (prostaglandin-endoperoxide synthase 2): ISO from CTD PMID:12151359
- Odc1 (ornithine decarboxylase 1): ISO from CTD PMID:17928125
- Pla2g4a (phospholipase A2 group 4A): IEP PMID:16621493
- Nqo1 (NAD(P)H quinone dehydrogenase 1): ISO from CTD PMID:9496914
- Map2k4 (mitogen activated protein kinase kinase 4): ISO PMID:20610622
- Sod2 (superoxide dismutase 2): ISO from CTD PMID:11507057
- Tyr (tyrosinase): treatment, ISO PMID:15007389
- Erbb2 (erb-b2 receptor tyrosine kinase 2): ISO from CTD PMID:8603490
- Cdkn1a (cyclin-dependent kinase inhibitor 1A): ISO PMID:10430900; ISO PMID:11684723; ISO from CTD PMID:12151359
- Tgfa (transforming growth factor alpha): ISO from CTD PMID:8603490
- Hras (HRas proto-oncogene, GTPase): ISO from CTD PMID:8330346
- Ptges (prostaglandin E synthase): IEP PMID:16621493
- Mmp2 (matrix metallopeptidase 2): treatment, ISO PMID:20619141
- Sprr1a (small proline-rich protein 1A): ISO from CTD PMID:8617999
- Cbl (Cbl proto-oncogene): ISO from ClinVar PMID:20694012
- Ccnd1 (cyclin D1): ISO from CTD PMID:12151359

Further genes annotated to more specific terms (54):
- Birc2 (baculoviral IAP repeat-containing 2)
- Birc3 (baculoviral IAP repeat-containing 3)
- Ccl20 (C-C motif chemokine ligand 20)
- Cd274 (CD274 molecule)
- Cd8a (CD8 subunit alpha)
- Cib1 (calcium and integrin binding 1)
- Clu (clusterin)
- Ctla4 (cytotoxic T-lymphocyte-associated protein 4)
- Cxcr4 (C-X-C motif chemokine receptor 4)
- Fgf10 (fibroblast growth factor 10)
- Foxp3 (forkhead box P3)
- Hgf (hepatocyte growth factor)
- Ifna1 (interferon, alpha 1)
- Il10 (interleukin 10)
- Il12b (interleukin 12B)
- Il2 (interleukin 2)
- Il21 (interleukin 21)
- Il4 (interleukin 4)
- Il6 (interleukin 6)
- Il7 (interleukin 7)
- Itgal (integrin subunit alpha L)
- Kdr (kinase insert domain receptor)
- Klrk1 (killer cell lectin like receptor K1)
- Krt10 (keratin 10)
- Krt16 (keratin 16)
- Mapk8 (mitogen-activated protein kinase 8)
- Mir21 (microRNA 21)
- Myd88 (MYD88, innate immune signal transduction adaptor)
- Ncr1 (natural cytotoxicity triggering receptor 1)
- Nlrp1a (NLR family, pyrin domain containing 1A)
- Nlrp3 (NLR family, pyrin domain containing 3)
- Nrg1 (neuregulin 1)
- Pdcd1 (programmed cell death 1)
- Ptpn11 (protein tyrosine phosphatase, non-receptor type 11)
- Ptpn6 (protein tyrosine phosphatase, non-receptor type 6)
- Rhoh (ras homolog family member H)
- RT1-Bb (RT1 class II, locus Bb)
- RT1-Db1 (RT1 class II, locus Db1)
- Serpina3n (serpin family A member 3N)
- Serpinf1 (serpin family F member 1)
- Tap1 (transporter 1, ATP binding cassette subfamily B member)
- Tlr2 (toll-like receptor 2)
- Tlr3 (toll-like receptor 3)
- Tlr4 (toll-like receptor 4)
- Tlr7 (toll-like receptor 7)
- Tlr8 (toll-like receptor 8)
- Tlr9 (toll-like receptor 9)
- Tmc6 (transmembrane channel like 6)
- Tmc8 (transmembrane channel-like 8)
- Tnf (tumor necrosis factor)
- Tnfrsf18 (TNF receptor superfamily member 18)
- Tp53 (tumor protein p53)
- Trpv3 (transient receptor potential cation channel, subfamily V, member 3)
- Vegfa (vascular endothelial growth factor A)
